xenobiotic transport across blood-nerve barrier
Homo sapiens, Gene Ontology annotations

The directed movement of a xenobiotic through the blood-nerve barrier.

Identifier: GO:0061772
Synonyms: drug transport across perineurial barrier
Parent terms: is a xenobiotic transport
Aspect: biological process
Evidence codes: IEA electronic annotation

Genes annotated directly (1):
- CLDN1 (claudin 1): involved in, IEA
